GO term: epicardium morphogenesis
Species: Mus musculus
Database: Gene Ontology annotations
Description: The developmental process by which an epicardium is generated and organized.
Identifier: GO:1905223
Synonyms: heart epicardium morphogenesis; visceral serous pericardium of heart morphogenesis; visceral serous pericardium proper morphogenesis
Parent terms: is a anatomical structure morphogenesis
Aspect: biological process
Evidence codes: IEA electronic annotation; IMP mutant phenotype; ISO sequence orthology; ISS sequence or structural similarity

Genes annotated directly (2):
- Alpk2 (alpha-kinase 2): involved in, ISS; IEA; ISO
- Tgfbr1 (transforming growth factor, beta receptor I): involved in, IMP PMID:18718461
